Transcription factor: ZNF729 (zinc finger protein 729)
Species: Homo sapiens
Database: ChEA3 tissue library, urinary
Content: genes co-expressed with the factor in samples of this tissue

Co-expressed genes (300):
RP3-511B24.5, ANKRD62P1, RP11-262H14.11, TRIM26BP, RP11-73B2.6, RP11-50E11.2, RP13-210D15.4, OR6E1P, SCAMP1, CLDN34, CYP2G1P, OR52V1P, LMO7DN, AC007389.1, RP5-875O13.6, OR2A42, ENPP7P3, RP11-134E15.1, RP11-119D9.4, PSPC1P1, RP11-343C2.7, C14orf180, RP11-475I24.9, CCDC196, RP11-23J9.6,
YTHDF3, RNASE3, CTD-2666L21.1, OR2A1, RP1-172H20.4, RP11-214K3.25, RP11-204M4.2, RP1-172N19.1, LILRA3, ACOT6, KRT18P12, VENTXP6, RP11-111F5.5, RP11-157L3.6, RP11-84A14.6, RP11-605P22.1, EEF1DP2, RAB40AL, RP11-727A23.1, CR848007.2, SUGT1P1, AC007272.3, VPS11, TRGV3, AC090958.5,
RP11-343C2.9, XX-FW81066F1.2, PRSS51, RP11-407P15.1, RPS3AP34, XXBAC-BPG32J3.20, RP11-213G2.1, HNRNPA1P7, RP11-690I21.3, CCDC175, ST3GAL1P1, RP11-58C22.1, PCBP2, PGA5, HMGN2P27, RP11-100G15.12, OR7E47P, FAM86B2, ESRRAP2, CTD-2285G11.1, PDXDC1, SAA2-SAA4, PGBD4P3, FAM91A1, GRIFIN,
RP11-403I13.9, OR51K1P, RP11-193F5.4, CYP4F25P, RP5-937E21.8, XXBAC-BPG181B23.6, RP11-119J18.1, UBXN8, RP11-346J10.2, RP11-702H23.2, PTP4A1P6, CATSPERZ, AC004381.8, AC018804.6, NPPA, ABHD16A, SYNJ2BP-COX16, AC213203.1, OFD1P6Y, SLC30A5, GLUD1P6, CCPG1, RP11-104G3.2, OR3A3, RP11-100G15.10,
FAM187B2P, SRP54-AS1, RP11-392E22.5, ZBTB45P1, AGAP13P, RNASE2, NR2E3, LRRC37A6P, RP11-260N14.1, IGKJ2, HMGN2P36, RP11-119F19.4, RP11-522B15.6, RP4-614O4.11, RPS4XP16, RPL23AP51, LINC02881, IMPA1P1, RP11-307N16.6, ERICH6, CEP164P1, RP11-301M17.1, CDIPTOSP, AC144568.4, GS1-259H13.13,
RP11-369J21.13, PFN1P3, PKD1L3, GLUD1P2, AC007228.8, STRIP1, HMGN2P28, AC016582.2, AC073135.8, CICP6, PDPK1, REP15, BMS1P12, ACKR5, KIAA0040, RP11-10K17.3, RP11-505K9.4, OR5AH1P, BMS1P21, TRGV1, RP11-236F9.2, HMGB1P35, RP11-134G8.6, RPS21P4, CHRM1,
AMD1P1, BMS1P7, AC130709.1, CDRT15, DEFB109D, RP11-12A20.13, C1QTNF9B, SIGLEC22P, RP11-141C7.5, H3P4, CTXN2, FAM25EP, MED28P7, AC010642.2, AC018735.1, PDPK2P, RP3-465N24.5, FSIP1, ST7, RP11-697N18.3, RP11-586K12.13, RP11-756A22.7, CTD-2313N18.7, OOSP1, RP11-27I1.4,
WASHC2FP, GCSHP3, MIPEPP3, AKR1C8, ZNF705EP, GJA9, LGALS9DP, RP11-474N8.9, CTB-161M19.2, AC023908.1, RP13-210D15.9, ANTXRLP1, CCDC179, RP11-885B4.2, PDE4DIPP4, RP11-508N22.9, TEX12, RPL7P60, SPAAR, SMIM2, ANTXRL, YWHAEP7, LIAT1, PDZK1P1, SPTLC1P1,
NRN1L, MUC22, AP002884.2, PPP1R2P1, RPS10P2, KRTAP5-11, CCL27, MBL1P, RP11-23J9.7, RP11-986G18.3, CFAP99, RP11-403F21.4, GXYLT1P4, LRCOL1, AC027682.1, BTNL10P, MRPL35P3, AC055876.1, TMEM191B, POLDIP2, PPP1R2, BCRP1, TSTD3P, TRPC5OS, MISFA,
RP11-77K12.5, PFN1P8, AC005041.11, LA16C-306E5.2, FAM86KP, RP4-710L4.2, AL450992.6, RP11-123K3.4, DUXAP4, NUDT7, SMURF2P1, WHR1B, RP11-113C12.4, TAS2R12P, RP11-322E11.6, ENPP7P7, RP11-146B14.1, DFFBP1, FAM86FP, RP11-266K4.1, PFN1P4, AP003419.11, ZNF705A, RP1-302G2.5, RP11-307F22.2,
RP11-96L14.7, RP11-368M16.7, KRT18P34, OR5BA1P, WASHC2EP, ETDB, AC073464.7, RP11-382B18.5, RP11-795F19.5, RP11-15H20.8, ANKRD18CP, RP11-402G3.5, GLUD1P3, MT1DP, LAP3, CTC-312O10.2, POM121L9P, AGAP7P, RP11-1223D19.2, TPTE2P6, VMA12, DPPA2P4, RP11-643G16.4, CCDC192, AC243587.1,
HMGN2P5, NDUFV2P1, FAM238A, IDSP1, TRBV11-1, FAM187A, RNASE4, OR51B5, BRD3OS, FTH1P11, ENPP7P1, BBOF1, ADAM21, OR52H2P, CLEC20A, OVCA2, MBLAC1, AC138028.1, RP11-403P17.5, TEN1, PTCHD3P1, ALX3, AC010547.9, MLEC, TEX21P
